Organism: Homo sapiens
Source: Enrichr library Rummagene kinases
Set type: gene sets mined from supplementary tables of open-access papers
Resource: https://rummagene.com/

Genes (64):
- ANO7 (anoctamin 7)
- ANO9 (anoctamin 9)
- BIRC8 (baculoviral IAP repeat containing 8)
- KMT5C (lysine methyltransferase 5C)
- STOML1 (stomatin like 1)
- STYXL1 (serine/threonine/tyrosine interacting like 1)
- SUOX (sulfite oxidase)
- SVEP1 (sushi, von Willebrand factor type A, EGF and pentraxin domain containing 1)
- TACC2 (transforming acidic coiled-coil containing protein 2)
- TAF12 (TATA-box binding protein associated factor 12)
- TAOK2 (TAO kinase 2)
- TBCC (tubulin folding cofactor C)
- TCF7L1 (transcription factor 7 like 1)
- TEX264 (testis expressed 264, ER-phagy receptor)
- TH (tyrosine hydroxylase)
- THOP1 (thimet oligopeptidase 1)
- TMED5 (transmembrane p24 trafficking protein 5)
- TMED9 (transmembrane p24 trafficking protein 9)
- TMEM39B (transmembrane protein 39B)
- TMEM41A (transmembrane protein 41A)
- TMEM54 (transmembrane protein 54)
- TMEM79 (transmembrane protein 79)
- TNC (tenascin C)
- TNFRSF4 (TNF receptor superfamily member 4)
- TP53 (tumor protein p53)
- TPCN2 (two pore segment channel 2)
- TPI1 (triosephosphate isomerase 1)
- TRADD (TNFRSF1A associated via death domain)
- TRAF3IP2 (TRAF3 interacting protein 2)
- TRIM15 (tripartite motif containing 15)
- TSEN54 (tRNA splicing endonuclease subunit 54)
- TSGA10IP (testis specific 10 interacting protein)
- TSPAN14 (tetraspanin 14)
- TTBK1 (tau tubulin kinase 1)
- TTF1 (transcription termination factor 1)
- TULP1 (TUB like protein 1)
- TXNRD2 (thioredoxin reductase 2)
- UBAC1 (UBA domain containing 1)
- UBE2I (ubiquitin conjugating enzyme E2 I)
- UNC45A (unc-45 myosin chaperone A)
- USP11 (ubiquitin specific peptidase 11)
- USP27X (ubiquitin specific peptidase 27 X-linked)
- USP4 (ubiquitin specific peptidase 4)
- VAMP2 (vesicle associated membrane protein 2)
- VASN (vasorin)
- VCPIP1 (valosin containing protein interacting protein 1)
- VTI1A (vesicle transport through interaction with t-SNAREs 1A)
- WDR82 (WD repeat domain 82)
- XIAP (X-linked inhibitor of apoptosis)
- XYLT1 (xylosyltransferase 1)
- YIPF3 (Yip1 domain family member 3)
- YTHDF1 (YTH N6-methyladenosine RNA binding protein F1)
- ZBP1 (Z-DNA binding protein 1)
- ZBTB38 (zinc finger and BTB domain containing 38)
- ZDHHC5 (zDHHC palmitoyltransferase 5)
- ZFAND5 (zinc finger AN1-type containing 5)
- ZFX (zinc finger protein X-linked)
- ZFYVE28 (zinc finger FYVE-type containing 28)
- ZMYND10 (zinc finger MYND-type containing 10)
- ZNF148 (zinc finger protein 148)
- ZNF235 (zinc finger protein 235)
- ZNF365 (zinc finger protein 365)
- ZNF454 (zinc finger protein 454)
- ZYX (zyxin)

Gene set: PMC4494690-12885 2015 1522 MOESM1 ESM.docx-4-STK4 STK4
Study: PMC4494690
